Organism: Rattus norvegicus
Source: Rat Genome Database disease ontology annotations
Evidence codes: IDA direct assay; ISO sequence orthology

Genes annotated directly (2):
- Mir21 (microRNA 21): ISO PMID:32040481
- Nppb (natriuretic peptide B): IDA PMID:21403100

Disease: hypertensive heart disease
A heart disease that is caused by high blood pressure.
Identifier: DOID:11516
Parent terms: is a heart disease
